# response to exogenous dsRNA

Organism: Xenopus laevis
Source: Gene Ontology annotations
Aspect: biological process
Evidence codes: IEA electronic annotation

Any process that results in a change in state or activity of a cell or an organism (in terms of movement, secretion, enzyme production, gene expression, etc.) as a result of an exogenous double-stranded RNA stimulus.

Genes annotated directly (1):
- tlr3.L (toll like receptor 3 L homeolog): acts upstream of or within, IEA

Identifier: GO:0043330
Synonyms: response to exogenous double-stranded RNA
Parent terms: is a response to dsRNA
